MIRA-1
Homo sapiens, Probes & Drugs

Targets (8):
- ALDH1A1 (aldehyde dehydrogenase 1 family member A1): biochemical pActivity 6.0
- BLM (BLM RecQ like helicase): biochemical pActivity 5.8
- CYP1A2 (cytochrome P450 family 1 subfamily A member 2): biochemical pActivity 5.5
- CYP2C19 (cytochrome P450 family 2 subfamily C member 19): biochemical pActivity 8.7
- HIF1A (hypoxia inducible factor 1 subunit alpha): biochemical pActivity 5.5
- HPGD (15-hydroxyprostaglandin dehydrogenase): biochemical pActivity 5.2
- REP: biochemical pActivity 6.54
- WRN (WRN RecQ like helicase): biochemical pActivity 4.7
